GO term: regulation of microtubule cytoskeleton organization
Species: Xenopus tropicalis
Database: Gene Ontology annotations
Description: Any process that modulates the frequency, rate or extent of the formation, arrangement of constituent parts, or disassembly of cytoskeletal structures comprising microtubules and their associated proteins.
Identifier: GO:0070507
Synonyms: regulation of microtubule cytoskeleton organisation; regulation of microtubule dynamics
Parent terms: is a regulation of microtubule-based process; is a regulation of cytoskeleton organization
Regulates: regulates microtubule cytoskeleton organization
Child terms with annotated genes: regulation of microtubule polymerization or depolymerization (31); regulation of spindle organization (11)
Aspect: biological process
Evidence codes: IBA biological aspect of ancestor; IEA electronic annotation

Genes annotated directly (3):
- atat1 (alpha tubulin acetyltransferase 1): acts upstream of or within, IEA
- cep70 (centrosomal protein 70kDa): acts upstream of or within, IEA
- itf54 (intraflagellar transport 54): acts upstream of or within, IEA | involved in, IBA

Genes annotated directly: involved in, IBA (8):
bicd1 bicd2 bicd2l cdk2ap2 gsk3a gsk3b map6 mid1

Further genes annotated to more specific terms (41):
- camsap3 (calmodulin regulated spectrin associated protein family member 3)
- bmerb1 (bMERB domain containing 1)
- drg1 (developmentally regulated GTP binding protein 1)
- camsap1 (calmodulin regulated spectrin associated protein 1)
- stmn4 (stathmin 4)
- mapre3 (microtubule associated protein RP/EB family member 3)
- rcc1 (regulator of chromosome condensation 1)
- gas2l1 (growth arrest specific 2 like 1)
- map1a (microtubule associated protein 1A)
- gas2l2 (growth arrest specific 2 like 2)
- stmn3 (stathmin 3)
- ankrd53 (ankyrin repeat domain 53)
- tpx2 (TPX2, microtubule-associated)
- ska3 (spindle and kinetochore associated complex subunit 3)
- ska1 (spindle and kinetochore associated complex subunit 1)
- stmnd1 (stathmin domain containing 1)
- senp6 (SUMO specific peptidase 6)
- bora (bora, aurora kinase A activator)
- apc (adenomatous polyposis coli)
- slain1 (SLAIN motif family member 1)
- ckap2 (cytoskeleton associated protein 2)
- inpp5j (inositol polyphosphate-5-phosphatase J)
- camsap2 (calmodulin regulated spectrin associated protein family member 2)
- map1b (microtubule associated protein 1B)
- slain2 (SLAIN motif family member 2)
- clip1 (CAP-Gly domain containing linker protein 1)
- map1s (microtubule associated protein 1S)
- fsd1 (fibronectin type III and SPRY domain containing 1)
- tpr (translocated promoter region, nuclear basket protein)
- mapre2 (microtubule associated protein RP/EB family member 2)
- stmn1 (stathmin 1)
- tbcd (tubulin folding cofactor D)
- apc2 (adenomatosis polyposis coli 2)
- clasp1 (cytoplasmic linker associated protein 1)
- herc1 (HECT and RLD domain containing E3 ubiquitin protein ligase family member 1)
- nat9 (N-acetyltransferase 9)
- rae1 (ribonucleic acid export 1)
- rpgr (retinitis pigmentosa GTPase regulator)
- mapre1 (microtubule associated protein RP/EB family member 1)
- spast (spastin)
- stmn2 (stathmin 2)
